Disease: extrahepatic bile duct carcinoma
Species: Xenopus laevis
Database: Alliance of Genome Resources disease annotations
Description: A cholangiocarcinoma that arises from the extrahepatic bile ducts.
Identifier: DOID:4682
Synonyms: carcinoma of extrahepatic bile duct; extrahepatic bile duct cancer
Parent terms: is a cholangiocarcinoma
Child terms with annotated genes: extrahepatic bile duct adenocarcinoma (6)
Evidence codes: IEA electronic annotation

Associated genes (2):
- xpo1.L (exportin 1 L homeolog): marker via orthology, IEA based on XPO1 (Hsa)
- xpo1.S (exportin 1 S homeolog): marker via orthology, IEA based on XPO1 (Hsa)

Further genes annotated to more specific terms (6):
- bap1.L (BRCA1 associated deubiquitinase 1 L homeolog)
- bap1.S (BRCA1 associated deubiquitinase 1 S homeolog)
- pbrm1.L (polybromo 1 L homeolog)
- rac1.L (Rac family small GTPase 1 L homeolog)
- slc7a5.L (solute carrier family 7 member 5 L homeolog)
- slc7a5.S (solute carrier family 7 member 5 S homeolog)
